reproduction
Homo sapiens, Harmonizome dataset GeneRIF Biological Term Annotations

The production of new individuals that contain some portion of genetic material inherited from one or more parent organisms. (Gene Ontology, GO_0000003)

Set type: biological term
Association: gene-biological term associations from literature-supported statements describing functions of genes
Measurement: association by literature curation

Genes (69):
AMH PRM1 USP26 KISS1 KCNU1 SRGN ESR2 G6PD CCR6 PRM2 PLK2 TMPRSS2 ADIPOQ EPHX1 KLRC2 ZAR1 OXT PROKR2 SHBG RNLS ECM1 GNRH1 TP73 SPO11 INSL3
PGAM4 NR3C1 NPFFR2 RGS16 NPAS2 NR0B1 SH2B1 MEST FSHR KIR2DL4 TEX101 EGFR PREP NLRP7 CDK4 FBXW7 CXCR4 CRCP BSG TP53 CXCL12 HLA-G HRAS PRL LEPR
CALCA BMAL1 IL23A CYP19A1 FAAH IL12B CFTR LEP IRS1 CCND2 CAMP TACR3 GSTT1 AFP DNAJB6 TNF TP63 ESR1 CXCL2
